# Lymphocyte, Blood

Organism: Homo sapiens
Source: CellMarker 2.0
Tissue: Blood
Condition: normal

Marker genes (7):
- PTPRC (protein tyrosine phosphatase receptor type C): reported as CD45; review (PMID 35116020)
- CD3: review (PMID 35116020)
- Annexin V: experiment (PMID 24816885)
- ITGAE (integrin subunit alpha E): reported as CD103; experiment (PMID 31168092)
- CD8A (CD8 subunit alpha): reported as CD8; experiment (PMID 31191831)
- CX3CR1 (C-X3-C motif chemokine receptor 1): experiment (PMID 24816885)
- CD4 (CD4 molecule): experiment (PMID 31191831)

Cell Ontology: CL:0000542
Papers: The acute response of apoptosis and migration to resistance exercise is protocol-dependent. International journal of sports medicine 2014 (PMID 24816885) | Group 3 innate lymphoid cells mediate early protective immunity against tuberculosis. Nature 2019 (PMID 31168092) | Platelets, endothelial cells and leukocytes contribute to the exercise-triggered release of extracellular vesicles into the circulation. Journal of extracellular vesicles 2019 (PMID 31191831) | Systemic Immune Dysregulation Correlates With Clinical Features of Early Non-Small Cell Lung Cancer. Frontiers in immunology 2022 (PMID 35116020)
